GO term: ATP-dependent peptidase activity
Species: Xenopus tropicalis
Database: Gene Ontology annotations
Description: Catalysis of the hydrolysis of peptide bonds, driven by ATP hydrolysis.
Identifier: GO:0004176
Parent terms: is a peptidase activity; is a ATP-dependent activity
Aspect: molecular function
Evidence codes: IBA biological aspect of ancestor; IEA electronic annotation

Genes annotated directly (3):
- clpp (caseinolytic mitochondrial matrix peptidase proteolytic subunit): enables, IEA; IBA
- lonp1 (lon peptidase 1, mitochondrial): enables, IEA; IBA
- yme1l1 (YME1 like 1 ATPase): enables, IEA; IBA

Genes annotated directly: enables, IEA (4):
afg3l1, afg3l2, lonp2, spg7
